# immunodeficiency 55

Organism: Homo sapiens
Source: Rat Genome Database disease ontology annotations
Evidence codes: IAGP association of genotype and phenotype

A combined immunodeficiency characterized by intrauterine growth retardation and a defect in DNA replication causing impaired immune cell differentiation in the bone marrow resulting in natural killer cell deficiency and chronic neutropenia that has material basis in homozygous or compound heterozygous mutation in the GINS1 gene on chromosome 20p11.21.

Genes annotated directly (1):
- GINS1 (GINS complex subunit 1): IAGP from ClinVar; IAGP from OMIM; IAGP from ClinVar PMID:25741868; 2 more

Identifier: DOID:0111993
Synonyms: combined immunodeficiency due to GINS1 deficiency; IMD55
Parent terms: is a autosomal recessive disease; is a combined immunodeficiency
